Disease: muscular dystrophy-dystroglycanopathy type C8
Species: Homo sapiens
Database: Rat Genome Database disease ontology annotations
Description: A muscular dystrophy-dystroglycanopathy characterized by onset in childhood of a variable phrenotype that ranges from mild intellectual disability and gait abnormalities to asymptomatic that has material basis in homozygous or compound heterozygous mutation in the POMGNT2 gene on chromosome 3p22.1.
Identifier: DOID:0112382
Synonyms: Autosomal Recessive Limb-Girdle Muscular Dystrophy 24; Autosomal Recessive Limb-Girdle Muscular Dystrophy Type 24; LGMDR24; limb-girdle muscular dystrophy-dystroglycanopathy (type C8); MDDGC8; MUSCULAR DYSTROPHY-DYSTROGLYCANOPATHY (LIMB-GIRDLE), TYPE C, 8
Parent terms: is a autosomal recessive limb-girdle muscular dystrophy; is a muscular dystrophy-dystroglycanopathy
Evidence codes: IAGP association of genotype and phenotype

Genes annotated directly (1):
- POMGNT2 (protein O-linked mannose N-acetylglucosaminyltransferase 2 (beta 1,4-)): IAGP from ClinVar; IAGP from OMIM; IAGP from ClinVar PMID:25741868
